Organism: Homo sapiens
Source: miEAA, GO Annotations indirect mature

microRNAs (57):
hsa-let-7a-5p, hsa-let-7e-3p, hsa-miR-1207-3p, hsa-miR-1252-5p, hsa-miR-128-1-5p, hsa-miR-128-2-5p, hsa-miR-1303, hsa-miR-15a-5p, hsa-miR-15b-5p, hsa-miR-16-5p, hsa-miR-18a-5p, hsa-miR-195-5p, hsa-miR-214-3p, hsa-miR-218-5p, hsa-miR-3157-5p, hsa-miR-320a-3p, hsa-miR-331-3p, hsa-miR-3619-5p, hsa-miR-380-5p, hsa-miR-424-5p, hsa-miR-4291, hsa-miR-4688, hsa-miR-4691-3p, hsa-miR-4691-5p, hsa-miR-4722-5p,
hsa-miR-4746-5p, hsa-miR-4768-3p, hsa-miR-484, hsa-miR-497-5p, hsa-miR-539-5p, hsa-miR-543, hsa-miR-563, hsa-miR-5695, hsa-miR-580-3p, hsa-miR-6085, hsa-miR-6134, hsa-miR-615-5p, hsa-miR-6165, hsa-miR-646, hsa-miR-651-3p, hsa-miR-6743-5p, hsa-miR-6768-3p, hsa-miR-6770-5p, hsa-miR-6789-5p, hsa-miR-6792-3p, hsa-miR-6813-5p, hsa-miR-6838-5p, hsa-miR-6877-5p, hsa-miR-6890-5p, hsa-miR-7-5p,
hsa-miR-744-5p, hsa-miR-761, hsa-miR-769-5p, hsa-miR-7704, hsa-miR-876-3p, hsa-miR-922, hsa-miR-92b-3p

microRNA set: negative regulation of autophagosome maturation (GO:1901097)
